Organism: Saccharomyces cerevisiae S288C
Source: Gene Ontology annotations
Aspect: biological process
Evidence codes: IMP mutant phenotype; ISA sequence alignment

Genes annotated directly (2):
- GEX1 (glutathione exchanger): involved in, IMP PMID:21490148
- GEX2 (glutathione exchanger): involved in, ISA PMID:21490148

GO term: glutathione transmembrane transport
A process in which glutathione is transported across a membrane.
Identifier: GO:0034775
Synonyms: glutathione membrane transport; transmembrane glutathione transport
Parent terms: is a glutathione transport; is a tripeptide transmembrane transport
